Compound: MS8535
Species: Homo sapiens
Database: Probes & Drugs

Targets (4):
- SPIN2B (spindlin family member 2B): biochemical pActivity 6.25
- SPIN1 (spindlin 1): binding agent, inhibitor; biochemical pActivity 7.1; cellular pActivity 5.96
- SPIN3 (spindlin family member 3): biochemical pActivity 5.85
- SPIN4 (spindlin family member 4): biochemical pActivity 6.15
